# CTCFL (CCCTC-binding factor like)

Organism: Homo sapiens
Source: TransmiR v3, ChIP-seq

Level 1: binding at a predicted promoter (394):
hsa-mir-15a, hsa-mir-10401, hsa-mir-634, hsa-let-7c, hsa-mir-1470, hsa-mir-3178, hsa-mir-1302-3, hsa-mir-3180-2, hsa-mir-124-3, hsa-mir-548ak, hsa-mir-34a, hsa-mir-2467, hsa-mir-7156, hsa-mir-4740, hsa-mir-12135, hsa-mir-4640, hsa-mir-7706, hsa-mir-613, hsa-mir-4520-1, hsa-mir-8067, hsa-mir-375, hsa-mir-4687, hsa-mir-4671, hsa-mir-5687, hsa-mir-5571,
hsa-mir-137, hsa-mir-3132, hsa-mir-6787, hsa-mir-548f-5, hsa-mir-7846, hsa-mir-200b, hsa-mir-4701, hsa-mir-4531, hsa-mir-1302-9, hsa-mir-636, hsa-mir-6745, hsa-mir-12136, hsa-mir-1184-3, hsa-mir-8082, hsa-mir-1538, hsa-mir-4442, hsa-mir-10399, hsa-mir-6724-1, hsa-mir-8069-1, hsa-mir-4678, hsa-mir-4795, hsa-mir-6819, hsa-mir-6782, hsa-mir-27a, hsa-mir-2116,
hsa-mir-6770-2, hsa-mir-572, hsa-mir-24-2, hsa-mir-100, hsa-mir-12122, hsa-mir-3122, hsa-mir-6875, hsa-mir-4677, hsa-mir-6835, hsa-mir-4446, hsa-mir-3199-2, hsa-mir-4767, hsa-mir-146b, hsa-mir-4754, hsa-mir-3661, hsa-mir-4731, hsa-mir-1238, hsa-mir-6073, hsa-mir-6886, hsa-mir-548f-1, hsa-mir-3124, hsa-mir-4486, hsa-mir-191, hsa-mir-6868, hsa-mir-6724-4,
hsa-mir-548am, hsa-mir-1207, hsa-mir-195, hsa-mir-3180-1, hsa-mir-8057, hsa-mir-25, hsa-mir-6809, hsa-mir-8065, hsa-mir-5708, hsa-mir-4726, hsa-mir-938, hsa-mir-1302-10, hsa-mir-4674, hsa-mir-4656, hsa-mir-661, hsa-mir-3180-3, hsa-mir-4523, hsa-mir-6089-1, hsa-mir-4488, hsa-mir-10392, hsa-mir-4464, hsa-mir-4728, hsa-mir-1244-1, hsa-mir-4513, hsa-mir-5004,
hsa-mir-194-2, hsa-mir-5787, hsa-mir-6799, hsa-mir-1976, hsa-mir-511, hsa-mir-10393, hsa-mir-4797, hsa-mir-4712, hsa-mir-7153, hsa-mir-4267, hsa-mir-6737, hsa-mir-4750, hsa-mir-6765, hsa-mir-4645, hsa-mir-10395, hsa-mir-12114, hsa-mir-6501, hsa-mir-3134, hsa-mir-769, hsa-mir-1199, hsa-mir-8071-2, hsa-mir-3190, hsa-mir-551a, hsa-mir-99a, hsa-mir-4715,
hsa-mir-1228, hsa-mir-181c, hsa-mir-4466, hsa-mir-125b-1, hsa-mir-30b, hsa-mir-4714, hsa-mir-1184-2, hsa-mir-378i, hsa-mir-8072, hsa-mir-5009, hsa-mir-1184-1, hsa-mir-6892, hsa-mir-184, hsa-mir-101-1, hsa-mir-342, hsa-mir-6755, hsa-mir-2355, hsa-mir-4540, hsa-mir-1273h, hsa-mir-3913-2, hsa-mir-6876, hsa-mir-1302-5, hsa-mir-6859-2, hsa-mir-152, hsa-mir-1206,
hsa-mir-6504, hsa-mir-6757, hsa-mir-126, hsa-mir-9-3, hsa-mir-6724-2, hsa-mir-548f-3, hsa-mir-139, hsa-mir-1343, hsa-mir-7155, hsa-mir-885, hsa-mir-10394, hsa-mir-10523, hsa-mir-12127, hsa-mir-4439, hsa-mir-6129, hsa-mir-615, hsa-mir-9898, hsa-mir-6842, hsa-mir-4642, hsa-mir-5684, hsa-mir-6813, hsa-mir-4478, hsa-mir-483, hsa-mir-6823, hsa-mir-6880,
hsa-mir-4440, hsa-mir-568, hsa-mir-3648-1, hsa-mir-30c-1, hsa-mir-4451, hsa-mir-6872, hsa-mir-4757, hsa-mir-200c, hsa-mir-181d, hsa-mir-9851, hsa-mir-16-2, hsa-mir-4793, hsa-mir-7704, hsa-mir-6752, hsa-mir-4325, hsa-mir-7854, hsa-mir-9986, hsa-mir-5707, hsa-mir-1271, hsa-mir-629, hsa-mir-8083, hsa-mir-6791, hsa-mir-1255b-2, hsa-mir-107, hsa-mir-4256,
hsa-mir-6870, hsa-mir-3714, hsa-mir-6764, hsa-mir-6083, hsa-mir-141, hsa-mir-5003, hsa-mir-5696, hsa-mir-3664, hsa-mir-3612, hsa-mir-548t, hsa-mir-8063, hsa-mir-8076, hsa-mir-6724-3, hsa-mir-320b-1, hsa-mir-4444-1, hsa-mir-7-2, hsa-mir-10526, hsa-mir-1915, hsa-mir-16-1, hsa-mir-425, hsa-mir-10400, hsa-mir-132, hsa-mir-4734, hsa-mir-7705, hsa-mir-3671,
hsa-mir-605, hsa-mir-6860, hsa-mir-4794, hsa-mir-6756, hsa-mir-6796, hsa-mir-10397, hsa-mir-1234, hsa-mir-9-2, hsa-mir-6132, hsa-mir-3678, hsa-mir-6716, hsa-mir-7152, hsa-mir-3915, hsa-mir-551b, hsa-mir-5094, hsa-mir-581, hsa-mir-611, hsa-mir-93, hsa-mir-11401, hsa-mir-4476, hsa-mir-3663, hsa-mir-212, hsa-mir-5693, hsa-mir-10a, hsa-mir-4310,
hsa-mir-3921, hsa-mir-1843, hsa-mir-1288, hsa-mir-12128, hsa-mir-3180-4, hsa-mir-3679, hsa-mir-4737, hsa-mir-3913-1, hsa-mir-4667, hsa-mir-4804, hsa-mir-4641, hsa-mir-6841, hsa-mir-651, hsa-mir-130a, hsa-mir-200a, hsa-mir-3199-1, hsa-mir-3180-5, hsa-mir-670, hsa-mir-6814, hsa-mir-7973-2, hsa-mir-129-2, hsa-mir-1281, hsa-mir-3613, hsa-mir-6837, hsa-mir-3675,
hsa-mir-3191, hsa-mir-128-1, hsa-mir-5691, hsa-mir-4522, hsa-mir-4322, hsa-mir-330, hsa-mir-3908, hsa-mir-4766, hsa-mir-4753, hsa-mir-1225, hsa-mir-7151, hsa-mir-150, hsa-mir-4434, hsa-mir-3197, hsa-mir-711, hsa-mir-12126, hsa-mir-6511a-2, hsa-mir-4296, hsa-mir-497, hsa-mir-4706, hsa-mir-5688, hsa-mir-12119, hsa-mir-455, hsa-mir-12124, hsa-mir-335,
hsa-mir-5703, hsa-mir-3648-2, hsa-mir-6773, hsa-mir-10398, hsa-mir-604, hsa-mir-718, hsa-mir-4660, hsa-mir-5584, hsa-mir-4802, hsa-mir-4638, hsa-mir-5692c-2, hsa-mir-6805, hsa-mir-15b, hsa-mir-548x-2, hsa-mir-1243, hsa-mir-5704, hsa-mir-4304, hsa-mir-4530, hsa-mir-6798, hsa-mir-489, hsa-mir-6771, hsa-mir-30d, hsa-mir-4514, hsa-mir-11399, hsa-let-7a-2,
hsa-mir-125b-2, hsa-mir-4441, hsa-mir-3198-2, hsa-mir-6131, hsa-mir-1277, hsa-mir-4520-2, hsa-mir-23a, hsa-mir-548aa-2, hsa-mir-6505, hsa-mir-9903, hsa-mir-7109, hsa-mir-4771-2, hsa-mir-12129, hsa-mir-371b, hsa-mir-10396a, hsa-mir-5188, hsa-mir-190a, hsa-mir-3074, hsa-mir-1179, hsa-mir-6826, hsa-mir-2682, hsa-mir-4680, hsa-mir-3188, hsa-mir-12130, hsa-mir-1260b,
hsa-mir-563, hsa-mir-106b, hsa-mir-1205, hsa-mir-3940, hsa-mir-4477b, hsa-mir-30e, hsa-mir-6815, hsa-mir-4796, hsa-mir-659, hsa-mir-219a-1, hsa-mir-6080, hsa-mir-204, hsa-mir-6759, hsa-mir-8069-2, hsa-mir-10396b, hsa-mir-548v, hsa-mir-7856, hsa-mir-4515, hsa-mir-644a, hsa-mir-508, hsa-mir-7112, hsa-mir-9718, hsa-mir-320e, hsa-mir-4505, hsa-mir-4503,
hsa-mir-6126, hsa-mir-3650, hsa-mir-1229, hsa-mir-1469, hsa-mir-5002, hsa-mir-1302-2, hsa-mir-429, hsa-mir-197, hsa-mir-3665, hsa-let-7i, hsa-mir-3167, hsa-mir-3158-2, hsa-mir-4435-2, hsa-mir-3919, hsa-mir-4746, hsa-mir-653, hsa-mir-561, hsa-mir-7845, hsa-mir-192

Level 2: binding at a promoter supported by high-throughput data (564):
hsa-mir-620, hsa-mir-1914, hsa-mir-6728, hsa-mir-595, hsa-mir-4755, hsa-mir-542, hsa-mir-4700, hsa-mir-6770-1, hsa-mir-3121, hsa-mir-3177, hsa-mir-566, hsa-mir-6513, hsa-mir-345, hsa-mir-6743, hsa-mir-210, hsa-mir-7106, hsa-mir-6770-3, hsa-mir-8064, hsa-mir-4681, hsa-mir-5006, hsa-mir-1292, hsa-mir-3609, hsa-mir-548au, hsa-mir-640, hsa-let-7d,
hsa-mir-188, hsa-mir-6506, hsa-mir-4633, hsa-mir-4489, hsa-mir-7974, hsa-mir-6822, hsa-mir-4274, hsa-mir-637, hsa-mir-153-2, hsa-mir-4673, hsa-mir-7113, hsa-mir-6831, hsa-mir-491, hsa-mir-7107, hsa-mir-3684, hsa-mir-4761, hsa-mir-31, hsa-mir-6075, hsa-mir-503, hsa-mir-601, hsa-mir-450a-1, hsa-mir-4424, hsa-mir-3975, hsa-mir-1825, hsa-mir-564,
hsa-mir-3680-1, hsa-mir-1285-1, hsa-mir-4727, hsa-mir-1233-1, hsa-mir-130b, hsa-mir-4685, hsa-mir-548p, hsa-mir-3125, hsa-mir-6847, hsa-mir-591, hsa-mir-1286, hsa-mir-147b, hsa-mir-4469, hsa-mir-3926-1, hsa-mir-1227, hsa-mir-3193, hsa-mir-4449, hsa-mir-6859-1, hsa-mir-95, hsa-mir-6746, hsa-mir-6772, hsa-mir-7-1, hsa-mir-1237, hsa-mir-486-1, hsa-mir-5091,
hsa-mir-6726, hsa-mir-3656, hsa-mir-6832, hsa-mir-6763, hsa-mir-218-2, hsa-mir-103a-1, hsa-mir-4691, hsa-mir-5579, hsa-mir-1262, hsa-mir-548d-1, hsa-mir-6740, hsa-mir-577, hsa-mir-6741, hsa-mir-943, hsa-mir-4500, hsa-mir-6081, hsa-mir-556, hsa-mir-1203, hsa-mir-5194, hsa-mir-1273f, hsa-mir-7110, hsa-mir-4479, hsa-mir-4774, hsa-mir-1294, hsa-mir-3659,
hsa-mir-4781, hsa-mir-3615, hsa-mir-548ax, hsa-mir-548bb, hsa-mir-4448, hsa-mir-6125, hsa-mir-663a, hsa-mir-1908, hsa-mir-4438, hsa-mir-3978, hsa-mir-1183, hsa-mir-4485, hsa-mir-450a-2, hsa-mir-4723, hsa-mir-1539, hsa-mir-4427, hsa-mir-623, hsa-mir-2909, hsa-mir-6736, hsa-mir-6762, hsa-mir-7111, hsa-mir-5706, hsa-mir-6511b-1, hsa-mir-6767, hsa-mir-140,
hsa-mir-3126, hsa-mir-5586, hsa-mir-8085, hsa-mir-921, hsa-mir-3922, hsa-mir-6871, hsa-mir-1181, hsa-mir-1204, hsa-mir-326, hsa-mir-6783, hsa-mir-6855, hsa-mir-592, hsa-mir-3680-2, hsa-mir-614, hsa-mir-7855, hsa-mir-3155a, hsa-mir-4721, hsa-mir-548a-3, hsa-mir-664a, hsa-mir-4498, hsa-mir-647, hsa-mir-183, hsa-mir-4525, hsa-mir-33a, hsa-mir-548k,
hsa-mir-4512, hsa-mir-4722, hsa-mir-6742, hsa-mir-186, hsa-mir-4800, hsa-mir-3960, hsa-mir-4646, hsa-mir-3610, hsa-mir-4654, hsa-mir-1226, hsa-mir-5095, hsa-mir-6511b-2, hsa-mir-1231, hsa-mir-3620, hsa-mir-1302-4, hsa-mir-6861, hsa-mir-648, hsa-mir-1910, hsa-mir-4636, hsa-mir-151a, hsa-mir-450b, hsa-mir-4281, hsa-mir-4320, hsa-mir-196a-1, hsa-mir-7150,
hsa-mir-607, hsa-mir-638, hsa-mir-873, hsa-mir-6516, hsa-mir-548h-3, hsa-mir-3133, hsa-mir-548ar, hsa-mir-29c, hsa-mir-6780a, hsa-mir-4668, hsa-mir-1302-11, hsa-mir-548n, hsa-mir-339, hsa-mir-4422, hsa-mir-2861, hsa-mir-6777, hsa-mir-23b, hsa-mir-6836, hsa-mir-6804, hsa-mir-3179-4, hsa-mir-4777, hsa-mir-5192, hsa-mir-6866, hsa-mir-6859-3, hsa-mir-3198-1,
hsa-mir-449b, hsa-mir-626, hsa-mir-5697, hsa-mir-6165, hsa-mir-671, hsa-mir-6761, hsa-mir-5000, hsa-mir-4730, hsa-mir-7976, hsa-mir-6885, hsa-mir-1537, hsa-mir-6879, hsa-mir-6821, hsa-mir-600, hsa-mir-765, hsa-mir-502, hsa-mir-99b, hsa-mir-937, hsa-mir-6778, hsa-mir-4779, hsa-mir-4651, hsa-mir-6790, hsa-mir-4257, hsa-mir-7108, hsa-mir-548b,
hsa-mir-4655, hsa-mir-3653, hsa-mir-658, hsa-mir-4517, hsa-mir-3138, hsa-mir-5587, hsa-mir-5001, hsa-mir-378j, hsa-mir-6769b, hsa-mir-18a, hsa-mir-424, hsa-mir-6768, hsa-mir-6849, hsa-mir-92b, hsa-mir-876, hsa-mir-6817, hsa-mir-103a-2, hsa-mir-378a, hsa-mir-6818, hsa-mir-19b-1, hsa-mir-5695, hsa-mir-6779, hsa-mir-92a-1, hsa-mir-2277, hsa-mir-6769a,
hsa-mir-19a, hsa-mir-7978, hsa-mir-760, hsa-mir-6784, hsa-mir-4720, hsa-mir-6739, hsa-mir-4775, hsa-mir-575, hsa-mir-6862-2, hsa-mir-941-1, hsa-mir-6512, hsa-mir-3153, hsa-mir-4744, hsa-mir-3692, hsa-mir-6508, hsa-mir-6852, hsa-mir-8086, hsa-mir-940, hsa-mir-3151, hsa-mir-6825, hsa-mir-576, hsa-mir-6731, hsa-mir-378e, hsa-mir-4647, hsa-mir-6797,
hsa-mir-5090, hsa-mir-1180, hsa-mir-1233-2, hsa-mir-378g, hsa-mir-579, hsa-mir-5191, hsa-mir-3194, hsa-mir-7114, hsa-mir-609, hsa-mir-922, hsa-mir-6829, hsa-mir-6758, hsa-mir-3651, hsa-mir-3189, hsa-mir-3115, hsa-mir-548j, hsa-mir-6775, hsa-mir-7161, hsa-mir-625, hsa-mir-548s, hsa-mir-548ac, hsa-mir-548h-1, hsa-mir-4724, hsa-mir-608, hsa-mir-4663,
hsa-mir-4658, hsa-mir-3127, hsa-mir-6882, hsa-mir-6781, hsa-mir-4644, hsa-mir-3128, hsa-mir-148a, hsa-mir-3120, hsa-let-7a-1, hsa-mir-1322, hsa-mir-1248, hsa-mir-6862-1, hsa-mir-6124, hsa-mir-6748, hsa-mir-1278, hsa-mir-3657, hsa-mir-4461, hsa-mir-6881, hsa-mir-562, hsa-mir-6848, hsa-mir-3605, hsa-mir-619, hsa-mir-6807, hsa-mir-6803, hsa-mir-6084,
hsa-mir-6070, hsa-mir-578, hsa-let-7f-1, hsa-mir-941-2, hsa-mir-5588, hsa-mir-6810, hsa-mir-3691, hsa-mir-298, hsa-mir-3655, hsa-mir-1303, hsa-mir-4315-1, hsa-mir-1276, hsa-mir-6830, hsa-mir-6845, hsa-mir-4511, hsa-mir-6850, hsa-mir-5096, hsa-mir-708, hsa-mir-3618, hsa-mir-630, hsa-mir-4749, hsa-mir-1255a, hsa-mir-4315-2, hsa-mir-877, hsa-mir-125a,
hsa-mir-20a, hsa-mir-4741, hsa-mir-3164, hsa-mir-1293, hsa-mir-4323, hsa-let-7e, hsa-mir-3161, hsa-mir-3135a, hsa-mir-6727, hsa-mir-1306, hsa-mir-4499, hsa-mir-3941, hsa-mir-6856, hsa-mir-612, hsa-mir-548aq, hsa-mir-585, hsa-mir-4639, hsa-mir-8055, hsa-mir-555, hsa-mir-4747, hsa-mir-4787, hsa-mir-550a-3, hsa-mir-4295, hsa-mir-6751, hsa-mir-3173,
hsa-mir-96, hsa-mir-1909, hsa-mir-5189, hsa-mir-4798, hsa-mir-3137, hsa-mir-6800, hsa-mir-1182, hsa-mir-583, hsa-mir-597, hsa-mir-6749, hsa-mir-7844, hsa-mir-484, hsa-mir-29b-2, hsa-mir-559, hsa-mir-6785, hsa-mir-641, hsa-mir-3165, hsa-mir-1296, hsa-mir-3939, hsa-mir-3202-1, hsa-mir-6869, hsa-mir-378d-2, hsa-mir-4695, hsa-mir-4285, hsa-mir-3150a,
hsa-mir-4782, hsa-mir-6854, hsa-mir-4742, hsa-mir-6789, hsa-mir-148b, hsa-mir-8075, hsa-mir-1267, hsa-mir-4672, hsa-mir-7158, hsa-mir-362, hsa-mir-6754, hsa-mir-762, hsa-mir-33b, hsa-mir-3200, hsa-mir-4317, hsa-mir-6889, hsa-mir-548e, hsa-mir-6865, hsa-mir-4308, hsa-mir-4480, hsa-mir-5089, hsa-mir-4637, hsa-mir-6840, hsa-mir-4254, hsa-mir-505,
hsa-mir-4758, hsa-mir-1273g, hsa-mir-22, hsa-mir-4292, hsa-mir-320a, hsa-mir-6846, hsa-mir-4762, hsa-mir-532, hsa-mir-5690, hsa-mir-548o-2, hsa-mir-8077, hsa-mir-17, hsa-mir-3162, hsa-mir-4504, hsa-mir-3183, hsa-mir-4519, hsa-mir-4999, hsa-mir-6780b, hsa-mir-942, hsa-mir-3688-2, hsa-mir-4632, hsa-mir-500a, hsa-mir-501, hsa-mir-149, hsa-mir-4784,
hsa-mir-6853, hsa-mir-621, hsa-mir-4707, hsa-mir-4676, hsa-mir-3658, hsa-mir-941-3, hsa-mir-6793, hsa-mir-26b, hsa-mir-580, hsa-mir-4745, hsa-mir-1290, hsa-mir-589, hsa-mir-941-4, hsa-mir-6509, hsa-mir-449c, hsa-mir-6808, hsa-mir-628, hsa-mir-550a-1, hsa-mir-6864, hsa-mir-1273c, hsa-mir-4326, hsa-mir-449a, hsa-mir-941-5, hsa-mir-499a, hsa-mir-4467,
hsa-mir-3936, hsa-mir-365b, hsa-mir-4748, hsa-mir-5582, hsa-mir-3139, hsa-mir-6729, hsa-mir-2276, hsa-mir-660, hsa-mir-4725, hsa-mir-296, hsa-mir-6802, hsa-mir-500b, hsa-mir-652, hsa-mir-1236, hsa-mir-1273d, hsa-mir-32, hsa-let-7g, hsa-mir-3179-1, hsa-mir-6753, hsa-mir-4688, hsa-mir-193a, hsa-mir-548c, hsa-mir-6732, hsa-mir-3677, hsa-mir-3163,
hsa-mir-24-1, hsa-mir-4648, hsa-mir-6735, hsa-mir-340, hsa-mir-27b, hsa-mir-939, hsa-mir-6893, hsa-mir-6766, hsa-mir-6816, hsa-mir-5088, hsa-mir-4698, hsa-mir-6511a-1, hsa-mir-324, hsa-mir-6515, hsa-mir-664b, hsa-mir-550a-2, hsa-mir-6786, hsa-mir-6874, hsa-mir-6079, hsa-mir-5585, hsa-mir-6838, hsa-mir-6824, hsa-mir-4659a, hsa-mir-4664, hsa-mir-4535,
hsa-mir-4306, hsa-mir-6133, hsa-mir-4657, hsa-mir-744, hsa-mir-1224, hsa-mir-155, hsa-mir-301b, hsa-mir-6750, hsa-mir-6843, hsa-mir-4666a, hsa-mir-548aw, hsa-mir-4669, hsa-mir-4729, hsa-mir-3176, hsa-mir-593, hsa-mir-185, hsa-mir-6776, hsa-mir-4786, hsa-mir-5581, hsa-mir-6858, hsa-mir-1291, hsa-mir-5008, hsa-mir-182, hsa-mir-4738, hsa-mir-4470,
hsa-mir-6794, hsa-mir-3917, hsa-mir-567, hsa-mir-558, hsa-mir-3938, hsa-mir-196b, hsa-mir-4458, hsa-mir-586, hsa-mir-6734, hsa-mir-1301, hsa-mir-8066, hsa-mir-6514, hsa-mir-590, hsa-mir-3942
